# GO0070936 protein k48 linked ubiquitination

Organism: Homo sapiens
Source: miEAA, miRWalk GO mature

microRNAs (77):
hsa-miR-106b-5p, hsa-miR-7-5p, hsa-miR-615-3p, hsa-miR-29a-3p, hsa-miR-335-5p, hsa-let-7b-5p, hsa-let-7e-5p, hsa-miR-16-5p, hsa-miR-331-3p, hsa-miR-15b-5p, hsa-miR-18a-3p, hsa-miR-455-3p, hsa-miR-101-3p, hsa-miR-877-3p, hsa-miR-193b-3p, hsa-miR-93-5p, hsa-miR-744-5p, hsa-miR-324-3p, hsa-miR-484, hsa-miR-501-3p, hsa-miR-423-5p, hsa-miR-26a-5p, hsa-let-7b, hsa-miR-106a-5p, hsa-miR-25-3p,
hsa-miR-181b-5p, hsa-miR-15a-5p, hsa-miR-296-3p, hsa-miR-93-3p, hsa-miR-124-3p, hsa-miR-32-5p, hsa-miR-21-5p, hsa-miR-769-3p, hsa-miR-24-3p, hsa-miR-17-5p, hsa-miR-374b-5p, hsa-miR-92b-3p, hsa-miR-155-5p, hsa-miR-10a-5p, hsa-miR-128-3p, hsa-miR-99a-5p, hsa-miR-130b-5p, hsa-miR-1915-5p, hsa-miR-192-5p, hsa-miR-122-5p, hsa-miR-30c-5p, hsa-miR-215-5p, hsa-miR-652-3p, hsa-miR-103a-3p, hsa-miR-140-3p,
hsa-miR-340-5p, hsa-miR-18b-5p, hsa-miR-149-5p, hsa-miR-320a-3p, hsa-miR-375-3p, hsa-miR-30a-5p, hsa-miR-26b-5p, hsa-miR-186-5p, hsa-miR-221-3p, hsa-miR-92a-3p, hsa-miR-20a-5p, hsa-miR-671-5p, hsa-miR-125a-5p, hsa-miR-18a-5p, hsa-miR-1301-3p, hsa-miR-196a-5p, hsa-miR-98-5p, hsa-miR-19a-3p, hsa-miR-361-5p, hsa-miR-125b-5p, hsa-miR-451a, hsa-miR-151a-3p, hsa-miR-222-3p, hsa-miR-342-3p, hsa-miR-100-5p,
hsa-miR-1226-3p, hsa-miR-188-5p
